Organism: Homo sapiens
Source: miRecords validated targets

Validated targets (2):
- AGTR1 (angiotensin II receptor type 1): PMID 20558762
- MECP2 (methyl-CpG binding protein 2): PMID 19897480

microRNA: hsa-miR-802
